TTPAL
Homo sapiens, miEAA, miRTarBase mature

microRNAs (55):
hsa-miR-1303 hsa-miR-6765-5p hsa-miR-373-5p hsa-miR-4701-5p hsa-miR-4716-5p hsa-miR-6131 hsa-miR-6821-3p hsa-miR-616-5p hsa-miR-3159 hsa-miR-3663-5p hsa-miR-4755-3p hsa-miR-3168 hsa-miR-6756-3p hsa-miR-105-5p hsa-miR-106b-5p hsa-miR-181c-5p hsa-miR-3157-5p hsa-miR-181a-5p hsa-miR-18a-3p hsa-miR-6790-3p hsa-miR-181d-5p hsa-miR-8055 hsa-miR-93-5p hsa-miR-150-5p hsa-miR-17-5p
hsa-miR-181b-5p hsa-miR-193b-5p hsa-miR-6843-3p hsa-miR-372-5p hsa-miR-1304-5p hsa-miR-186-3p hsa-miR-6848-3p hsa-miR-548s hsa-miR-6778-3p hsa-miR-1827 hsa-miR-4454 hsa-miR-4282 hsa-miR-4442 hsa-miR-20a-5p hsa-miR-3127-3p hsa-miR-148a-5p hsa-miR-4781-3p hsa-miR-20b-5p hsa-miR-197-3p hsa-miR-7853-5p hsa-miR-4786-5p hsa-miR-378a-5p hsa-miR-371a-5p hsa-miR-588 hsa-miR-3613-3p
hsa-miR-4435 hsa-miR-371b-5p hsa-miR-3187-3p hsa-miR-519d-3p hsa-miR-129-5p
